Gene set: MM1S
Species: Homo sapiens
Database: Harmonizome dataset CCLE Cell Line Gene Expression Profiles
Description: Human B lymphoblast multiple myeloma cell line. (BRENDA Tissue and Enzyme Source Ontology, BTO_0003933)
Set type: cell line
Association: gene-cell line associations by differential expression of gene across cell lines
Measurement: gene expression by microarray

High expression (503):
CRYBB1, SYCP3, PBXIP1, CHMP4B, MORC1, UGT2B17, ITGB7, ANKRD12, FOXO3, ANKRD23, PRKD3, RSPH4A, SLFN13, CASP10, SEMA4A, RRP1, ZBP1, LRWD1, ZNF215, TMEM259, RAB36, FAM174C, PRDM9, TMEM109, SLC19A1,
OAZ1, SLAMF7, LOC100506406, CCDC86, SELPLG, PRDM1, RAB24, CACTIN, TXNDC11, SCNN1B, RASSF5, CYP26A1, BARX2, MZB1, SLC30A1, PET100, SVIP, CCR1, MAP2K7, TPST2, MED16, RFPL3S, ANKRD39, XCR1, ASPM,
ALOX12P2, CDV3, MAN2A1, PLA2G15, IZUMO4, LIME1, GPRC5D, MRPL54, TENT5C, CD28, TIGIT, TNFRSF13B, NDNF, SNHG9, CLPP, LOC100271832, STARD5, PMF1, ARID5A, PCP4, SPATA24, PDK1, DGKG, TEX9, IL6R,
GSX1, SELENOT, BUB1, ST6GAL1, RNF126, ZNF800, PLEKHJ1, FH, TOR3A, LEFTY2, SLC25A51, MYOM2, MAGEC3, TEC, MAF, H1-3, HDAC8, IGLV6-57, NXPE3, TMEM208, NCAPG2, BTG2, GPRIN3, AFF1, RALY,
ING3, LAX1, GUSBP11, CASP8, DERL3, DNAAF6, TMEM255A, IGF1, TCN2, SLC25A42, TRPV3, SCNN1G, FAM187B, SFXN2, PIM2, IGLL3P, ITM2C, BTN2A2, CD320, FAM111B, SMC1A, CSN1S1, LOC154872, SPCS1, CYB561D2,
CLN6, NLRP7, DENND1B, RASSF4, MICOS13, LSS, CD200R1, BMP8A, SUB1, TIMM13, RANBP3, PM20D1, IL36A, NFIL3, CXCR3, FEM1B, HIRA, CCR10, KLF13, SHCBP1, ELL, SMC4, CCR5, IGLV2-14, ITGA8,
PRDM5, LDLRAP1, SH3GLB2, RRM2, KCNA3, PRKD2, MRPS34, RAB30, POLE3, FCMR, KRTAP5-9, DPH2, ZBTB38, DCAF16, GNPTAB, UNC93B1, LY9, INPP4A, LPIN1, MAGI2, SON, ALDOB, CTC1, CHAF1A, HBD,
JSRP1, MANEA, RASA2, H1-4, SLC25A53, CFAP298, KIFC1, MOB3A, UQCR11, PPP1R16B, RASA3, NDUFA7, CRYGB, TAFA5, P2RY10, NDUFA11, EVI2A, APOL5, WSCD1, SLC22A9, CDK14, IFNAR1, HNRNPU, CHCHD4, CUL1,
SLC1A4, CHST12, PLXNC1, GPR63, CDIP1, CLPTM1L, GNLY, UBE2J1, CBX7, TOMM40L, CLEC7A, HCLS1, SLC9A9, CX3CR1, NLRP5, CHAF1B, TRAM2, CRYBA1, CCR3, GIMAP8, LOC728743, SEC14L1, NAA50, ADCY3, CYSLTR1,
ARPC5, ATP8B2, DCLRE1C, OMD, TNFRSF17, MRPS33, PHF19, HNRNPF, OR2L13, IGLV3-25, IKZF3, MED31, SPP2, ADAM8, PI4K2B, ARF1, DNLZ, HEMGN, SOD1, RNF126P1, ACOXL, ISCU, TTLL9, LAMP5, CCNF,
SCPEP1, DOHH, API5, REX1BD, BIN2, JADE1, INSIG1, CCDC57, NOD2, SOX14, DEPTOR, ST3GAL6, HIGD2A, ICOSLG, SLC25A20, YJU2, ADRA1A, PCBP2, SH3BP5L, GUSB, GFM1, DAPP1, CCL4, SNAI3, TRIM61,
PRAMEF12, CYTIP, SNX29, SLC38A5, CASP3, HBB, PACSIN1, ORAI2, CHRM3, PSMC2, EXOC8, JCHAIN, ZNF296, PWP2, DDX17, L3MBTL2, ALG3, UFC1, TPP2, HYKK, ZCCHC13, MDS2, GMEB1, BCL2L11, TRIP13,
FBH1, DNAAF1, SPATS2, CSNK1G2, PM20D2, ABCB11, TAPBPL, SMG7, INTS7, HSH2D, RASGEF1B, LOC100505920, GUCY2F, HAUS3, ARHGAP30, PREB, PTK2B, PVALB, AMPD1, IGLV3-19, SKA1, GAS2, GVINP1, TRAT1, UNC13C,
ADORA2A, UGT2B15, POMT1, NLRP9, TRNAU1AP, IRF5, BSPRY, NADK, HNRNPUL2, RBL1, ZC2HC1B, GTSE1, REPIN1, SAMHD1, VAV1, CCND2, PIN1P1, GUCY1A1, ZNF35, MON1A, IFNLR1, CBLN2, TLE3, ZNF557, CELF2,
SMC3, STBD1, HERPUD1, TIRAP, LOC100130815, CAPZA3, PRDM14, GPATCH4, SRSF2, ZNF804B, PARP1, TACR1, MKI67, ANKRD36BP2, NFX1, STK38L, NDUFAF4, RGS6, GADD45B, ATP5F1D, DTL, TRAV22, PABPC4, E2F2, MRAP,
VCP, TMPRSS15, KTI12, LOC150051, UBE2D2, HELB, TP53INP1, C19orf25, CCDC120, CD163, IFNAR2, SSBP1, KLHL6, LAPTM5, CTSO, TCIRG1, CYLD, TMT1A, CHRNA10, PARD6A, CSF2RB, PQBP1, DNAJC19, SYNGR2, ZNF189,
AMDHD2, SND1-IT1, PMVK, PDLIM3, DCLK3, SELENOK, FAAH2, CCNL1, SPZ1, ZSWIM2, CCM2, ARHGEF2, COMTD1, NDUFS7, IL16, EDEM3, NOM1, CCDC110, IRF4, PROKR2, DUSP22, ENAM, SEC61B, LHX8, NCAPG,
PYCR2, MYOZ1, PARM1, SPACA3, TTC13, CALHM1, LOC727944, CYB5R5, C3orf70, IL10RA, RGS1, MFNG, LOC401176, QPCT, DUSP5, IKBKE, RRP1B, ARID2, RNF148, FSCB, SSNA1, IL12RB1, PPCDC, ISG20L2, XBP1,
TRIM47, HM13, PP12613, LGI2, XIST, CARMIL2, HROB, STK4, BARD1, GMPPB, DENND6B, IGLV3-1, ZP1, ATOSA, FAAH, PSMB6, DNAJC1, FERRY3, AGPAT3, NFKB2, GRK6, CCDC69, MDFIC, KCNN3, SAC3D1,
TAS2R9, EVC2, TTLL11, CDCA5, DSCAM, MEI1, SPEF1, LINC00494, PRR34, RNF167, SNORA68, LSM7, ERGIC1, ATP11B, CSTB, LGALS14, APOBEC3D, PINX1, IL22RA2, MYBBP1A, CYLC2, TCF19, ORMDL3, ELAC2, SEC11C,
ST6GALNAC4, RLN3, TSIX

Low expression (239):
IER2, AHCYL1, ATXN2, RIDA, SUDS3, COQ6, ADH5, COG6, NUMB, ZNF584, RNF170, ZNF579, BRINP3, ZNFX1, ZNRF1, NAT14, GALNS, ARL2, CDK2AP1, NXN, GATAD1, PGLS, GOLGA5, RAB2B, WDR47,
ST7L, PCNX4, DIABLO, AREL1, EXTL2, DPY19L4, MIER2, PPIL4, VTI1B, ZNF436, IGF2BP3, SPPL3, RSPH3, TRMT5, MAP4K5, IQUB, MAG, HCK, DYNLT1, ACTR10, PNMA1, ZMAT3, FTH1, CHD3, DENR,
USP32, IFT81, CENPBD1P, CBLB, NAA30, CFDP1, DDHD2, AHDC1, CORO1B, TMEM67, PFKP, SNX6, HOGA1, CD81, RRAGA, STRN3, SPDYA, C14orf119, PTK2, AGL, ETFB, CLDN12, DHX40, CTBP2, ZNF77,
S100A16, SNAPC1, AGRN, MTA3, STK25, UBE3B, CBY1, KBTBD6, WDR5B, DNAAF2, BCAS3, LOC100130219, CSNK1G3, FLNB, ESD, ABL1, MYL5, TRIP11, MEAK7, COQ5, SLC38A6, ATG14, SARS1, D2HGDH, SERTAD3,
FAM234A, DBN1, CNOT12, PPME1, ZFP41, TMEM181, NXF5, NME7, CTNNB1, TTLL5, EGR3, ISCA2, MAPK8IP1, MOB1B, ZNF57, MRFAP1, TAOK3, DRAM2, ZNF251, ABCD4, STK32A, ACVR1B, DNAL1, ZXDB, ANO8,
APAF1, LYSET, SMTNL1, ZNF627, BRD3, HSBP1, PEX13, SEC23A, MTCH1, DHRS4-AS1, SLC25A29, CD83, CDKN2C, CDH24, IRX2, PTGR2, ZNF697, SFXN3, REL, MOV10, DORIP1, L3HYPDH, ARMC9, B3GNT1, ZBED11,
FAM3B, TMEM120B, CEP170B, ABCG5, IQCK, MNAT1, ADAM2, CRYZ, VSIG10, C12orf76, PLA2G2A, KIR2DL3, ZFAS1, TNFRSF12A, GMFB, ZNF410, FAM53A, ZFP90, SAMD8, PCDHB18P, ALDH7A1, SNX9, ADAT1, FAM177A1, MLLT11,
ELFN1, HIF1A, FKBP3, TMEM116, NFIC, NAPEPLD, LOC642852, PANK1, FAF1, ADCY9, CEPT1, ETS2, ZCCHC2, PDP1, GAA, STXBP4, ZNF112, ARMCX5-GPRASP2, VAV2, ZDHHC7, GRM6, DGKH, INTS4P1, ZFAND3, EFHC1,
TIGD1, SOCS7, GIPC1, JRKL, TGIF1, TRIP12, TUBB6, NUDCD1, BMPR2, SRD5A1, RWDD3, IFT43, SERPINH1, LGALS3BP, IFT22, ACTN1, ZNF260, AP4S1, CHFR, TMPRSS12, TSEN34, PIP4P1, HIBADH, TTC8, SRGAP3-AS2,
LOC283914, R3HDM2, NPDC1, TMEM44, ZNF160, FADS3, TLE5, LRIG2, ANXA1, TPH2, C6orf120, TBC1D32, FSTL5, ZNF514
